spermatogenic failure 78
Mus musculus, Alliance of Genome Resources disease annotations

A spermatogenic failure characterized by sperm with abnormal acrosome structure due to a manchette assembly defect that has material basis in homozygous mutation in the IQCN gene on chromosome 19p13.11.

Identifier: DOID:0070577
Synonyms: SPGF78
Parent terms: is a autosomal recessive disease; is a spermatogenic failure
Evidence codes: IEA electronic annotation

Associated genes (1):
- Iqcn (IQ motif containing N): implicated via orthology, IEA based on IQCN (Hsa)
